Myeloid cells, Lung
Homo sapiens, singleCellBase

Subtypes: HLA-DRA, CD14, FUT4, FCGR3A, FCGR3B; Myeloid-derived suppressor cells (mdsc); MYELOID 10�_acrophages; MYELOID 11�_acrophages; MYELOID 12�_ross-presenting dendritic cells; MYELOID 4�_acrophages; MYELOID 5�_angerhans cells; MYELOID 6�_acrophages; MYELOID 7�_ranulocytes; MYELOID 8�_acrophages; MYELOID 
Papers: Dissecting intratumoral myeloid cell plasticity by single cell RNA-seq | Regenerative lineages and immune-mediated pruning in lung cancer metastasis | Phenotype molding of stromal cells in the lung tumor microenvironment | Proliferating SPP1/MERTK-expressing macrophages in idiopathic pulmonary fibrosis | Identification of differentially expressed genes in lung adenocarcinoma cells using single-cell RNA sequencing not detected using traditional RNA sequencing and microarray
Tissue: Lung

Markers, PMID 31033233 (1):
- XK (X-linked Kx blood group antigen, Kell and VPS13A binding protein)

Markers, PMID 32042191 (3):
- CSF1R (colony stimulating factor 1 receptor)
- IL10 (interleukin 10)
- ITGAX (integrin subunit alpha X)

Markers, PMID 29988129 (9):
CD68, F13A1, FCGR10A, FCGR3A, FOLR2, HMOX1, LYZ, MARCO, SLC40A1

Markers, PMID 29988129 (10):
ALDH2, C1QC, CD68, EEF1A1, FCGR10A, FCGR3A, HLA-DQA2, LYZ, MARCO, RBP4

Markers, PMID 29988129 (16):
- CCL19 (C-C motif chemokine ligand 19)
- IDO1 (indoleamine 2,3-dioxygenase 1)
- CPVL (carboxypeptidase vitellogenic like)
- FCGR10A
- CLEC9A (C-type lectin domain containing 9A)
- TEAD1 (TEA domain transcription factor 1)
- CCL17 (C-C motif chemokine ligand 17)
- MARCO (macrophage receptor with collagenous structure)
- FCGR3A (Fc gamma receptor IIIa)
- CD68 (CD68 molecule)
- C1orf54 (chromosome 1 open reading frame 54)
- LYZ (lysozyme)
- S100B (S100 calcium binding protein B)
- LSP1 (lymphocyte specific protein 1)
- LGALS2 (galectin 2)
- CCR7 (C-C motif chemokine receptor 7)

Markers, PMID 29988129 (14):
- RSAD2 (radical S-adenosyl methionine domain containing 2)
- FCGR10A
- ISG15 (ISG15 ubiquitin like modifier)
- LYZ (lysozyme)
- CD68 (CD68 molecule)
- IFIT3 (interferon induced protein with tetratricopeptide repeats 3)
- CALHM6 (calcium homeostasis modulator family member 6)
- MARCO (macrophage receptor with collagenous structure)
- COXFA4L3 (cytochrome c oxidase associated subunit FA4L3)
- IFIT1 (interferon induced protein with tetratricopeptide repeats 1)
- CCL8 (C-C motif chemokine ligand 8)
- IFIT2 (interferon induced protein with tetratricopeptide repeats 2)
- FCGR3A (Fc gamma receptor IIIa)
- APOBEC3A (apolipoprotein B mRNA editing enzyme catalytic subunit 3A)

Markers, PMID 29988129 (10):
CD1A CD1C CD1E CD68 FCER1A FCGR10A FCGR3A LYZ MARCO PKIB

Markers, PMID 29988129 (7):
CD68, FABP4, FCGR10A, FCGR3A, LYZ, MARCO, MCEMP1

Markers, PMID 29988129 (14):
CD300E CD68 CXCL8 EREG FCGR10A FCGR3A FCN1 IL1B LYZ MARCO MPT S100A12 S100A8 S100A9

Markers, PMID 29988129 (6):
FCGR3A, CRIP1, MARCO, LYZ, FCGR10A, CD68

Markers, PMID 29988129 (11):
- CD68 (CD68 molecule)
- CFP (complement factor properdin)
- FCGR10A
- FCGR3A (Fc gamma receptor IIIa)
- IFITM2 (interferon induced transmembrane protein 2)
- LILRA5 (leukocyte immunoglobulin like receptor A5)
- LST1 (leukocyte specific transcript 1)
- LYPD2 (LY6/PLAUR domain containing 2)
- LYZ (lysozyme)
- MARCO (macrophage receptor with collagenous structure)
- PELATON (plaque enriched lncRNA in atherosclerotic and inflammatory bowel macrophage regulation)

Markers, PMID 29988129 (5):
CD68, FCGR10A, FCGR3A, LYZ, MARCO

Markers, PMID 31221805 (1):
- AIF1 (allograft inflammatory factor 1)

Markers, PMID 32042191 (17):
- CSF1R (colony stimulating factor 1 receptor)
- S100A8 (S100 calcium binding protein A8)
- VIM (vimentin)
- CD163 (CD163 molecule)
- FCGR1A (Fc gamma receptor Ia)
- S100A12 (S100 calcium binding protein A12)
- FCGR2A (Fc gamma receptor IIa)
- S100A9 (S100 calcium binding protein A9)
- CD14 (CD14 molecule)
- FCGR1BP (Fc gamma receptor Ib, pseudogene)
- CD33 (CD33 molecule)
- ITGAX (integrin subunit alpha X)
- MRC1 (mannose receptor C-type 1)
- CCR1 (C-C motif chemokine receptor 1)
- ITGAM (integrin subunit alpha M)
- CYBB (cytochrome b-245 beta chain)
- LILRB2 (leukocyte immunoglobulin like receptor B2)

Markers, PMID 32327726 (3):
C1QB LYZ CD68

Markers, PMID 32385277 (38):
MKI67 CLEC10A MARCO CD14 S100A8 MCEMP1 LYZ S100A9 STMN1 MAF CCR7 LAMP3 CSF1R CDK1 CD163 ITGAM FCGR3B CD68 C1QA C1QC FCN1 TOP2A PTCRA LGMN C1QB
CTSS IL1B VCAN CXCL8 APOE CTSB FABP4 FCGR3A SELENOP MAFB CD1C CLEC4C CX3CR1

Markers, PMID 32413319 (2):
- APOE (apolipoprotein E)
- CD14 (CD14 molecule)

Markers, PMID 32549766 (3):
C1QB, CD68, LYZ

Markers, PMID 32580738 (2):
- CD163 (CD163 molecule)
- MRC1 (mannose receptor C-type 1)

Markers, PMID 33144684 (15):
- CCR2 (C-C motif chemokine receptor 2)
- CSF1R (colony stimulating factor 1 receptor)
- CD68 (CD68 molecule)
- ITGAM (integrin subunit alpha M)
- MRC1 (mannose receptor C-type 1)
- MSR1 (macrophage scavenger receptor 1)
- FCGR1A (Fc gamma receptor Ia)
- CD163 (CD163 molecule)
- APOE (apolipoprotein E)
- MARCO (macrophage receptor with collagenous structure)
- FCGR3A (Fc gamma receptor IIIa)
- ITGAX (integrin subunit alpha X)
- CX3CR1 (C-X3-C motif chemokine receptor 1)
- CD14 (CD14 molecule)
- MCEMP1 (mast cell expressed membrane protein 1)
